Organism: Homo sapiens
Source: RegNetwork

Targets (6):
CITED2, MSX1, POU1F1, PRL, RLIM, TSHB

Regulator: LHX2 (LIM homeobox 2)
